Organism: Homo sapiens
Source: miEAA, GO Annotations indirect mature

microRNAs (266):
hsa-miR-193b-5p, hsa-miR-491-5p, hsa-miR-8085, hsa-miR-6769a-3p, hsa-miR-185-5p, hsa-miR-5698, hsa-miR-4797-5p, hsa-miR-4306, hsa-miR-3614-5p, hsa-miR-4435, hsa-miR-30e-5p, hsa-miR-4784, hsa-miR-10a-5p, hsa-miR-650, hsa-miR-575, hsa-miR-3928-5p, hsa-miR-3194-5p, hsa-miR-4463, hsa-miR-106b-5p, hsa-miR-493-5p, hsa-miR-5088-3p, hsa-miR-3163, hsa-miR-7515, hsa-miR-383-3p, hsa-miR-3177-5p,
hsa-miR-4684-3p, hsa-miR-6770-5p, hsa-miR-5011-5p, hsa-miR-382-3p, hsa-miR-2114-3p, hsa-miR-378a-5p, hsa-miR-6821-3p, hsa-miR-1908-5p, hsa-miR-7851-3p, hsa-miR-6817-3p, hsa-miR-138-5p, hsa-miR-1248, hsa-miR-1275, hsa-miR-128-3p, hsa-miR-142-3p, hsa-miR-450a-2-3p, hsa-miR-215-3p, hsa-miR-4510, hsa-miR-5692a, hsa-miR-6828-5p, hsa-miR-3622a-5p, hsa-miR-3150a-3p, hsa-miR-3919, hsa-miR-3972, hsa-miR-4736,
hsa-miR-545-5p, hsa-miR-3689c, hsa-miR-6130, hsa-miR-5572, hsa-miR-4434, hsa-miR-6086, hsa-miR-30b-3p, hsa-miR-3122, hsa-miR-548an, hsa-miR-335-5p, hsa-miR-6866-3p, hsa-miR-1294, hsa-miR-4662a-5p, hsa-miR-127-5p, hsa-miR-214-3p, hsa-miR-4745-5p, hsa-miR-4639-3p, hsa-miR-4665-5p, hsa-miR-8485, hsa-miR-5693, hsa-miR-219a-2-3p, hsa-miR-3681-3p, hsa-miR-1343-5p, hsa-miR-7110-3p, hsa-miR-6500-3p,
hsa-miR-4298, hsa-miR-1972, hsa-miR-193a-5p, hsa-miR-6794-3p, hsa-miR-6510-5p, hsa-miR-6873-3p, hsa-miR-4650-5p, hsa-miR-5582-5p, hsa-miR-30d-5p, hsa-miR-8068, hsa-miR-124-3p, hsa-miR-6737-3p, hsa-miR-6756-3p, hsa-miR-181d-3p, hsa-miR-7155-5p, hsa-miR-219b-3p, hsa-miR-1296-3p, hsa-miR-410-3p, hsa-miR-3197, hsa-miR-6830-3p, hsa-miR-1245b-3p, hsa-miR-432-5p, hsa-miR-6827-5p, hsa-miR-4443, hsa-miR-3191-3p,
hsa-miR-4525, hsa-miR-6795-5p, hsa-miR-106a-3p, hsa-miR-143-3p, hsa-miR-3192-5p, hsa-miR-4425, hsa-miR-6794-5p, hsa-miR-649, hsa-miR-562, hsa-miR-5703, hsa-miR-6836-5p, hsa-miR-6787-5p, hsa-miR-4719, hsa-miR-30c-5p, hsa-miR-155-5p, hsa-miR-4770, hsa-miR-484, hsa-miR-145-5p, hsa-miR-663a, hsa-miR-21-5p, hsa-miR-6126, hsa-miR-765, hsa-miR-6129, hsa-miR-4655-5p, hsa-miR-6879-3p,
hsa-miR-6751-5p, hsa-miR-6806-3p, hsa-miR-526b-5p, hsa-miR-504-3p, hsa-miR-6854-5p, hsa-miR-4763-3p, hsa-miR-6127, hsa-miR-7108-5p, hsa-miR-891a-3p, hsa-miR-4516, hsa-miR-30a-5p, hsa-miR-4635, hsa-miR-4280, hsa-miR-320e, hsa-miR-5187-5p, hsa-miR-1249-5p, hsa-miR-1207-5p, hsa-miR-5010-3p, hsa-miR-3689a-3p, hsa-miR-6822-3p, hsa-miR-6864-5p, hsa-miR-6780a-5p, hsa-miR-3714, hsa-miR-6790-3p, hsa-miR-7109-5p,
hsa-miR-3170, hsa-miR-4430, hsa-miR-331-3p, hsa-miR-3934-3p, hsa-miR-5683, hsa-miR-6765-5p, hsa-miR-6855-5p, hsa-miR-3127-3p, hsa-miR-6801-5p, hsa-miR-6823-3p, hsa-miR-4756-3p, hsa-miR-122-5p, hsa-miR-1255b-5p, hsa-miR-548q, hsa-miR-2467-3p, hsa-miR-1914-5p, hsa-miR-4680-3p, hsa-miR-6763-5p, hsa-miR-26b-5p, hsa-miR-7150, hsa-miR-4768-5p, hsa-miR-193b-3p, hsa-miR-4257, hsa-miR-192-5p, hsa-miR-939-5p,
hsa-miR-1273h-5p, hsa-miR-7107-5p, hsa-miR-3135b, hsa-miR-4761-3p, hsa-miR-6887-5p, hsa-miR-940, hsa-miR-6731-5p, hsa-miR-7106-5p, hsa-miR-92a-1-5p, hsa-miR-4328, hsa-miR-6088, hsa-miR-873-3p, hsa-miR-6779-5p, hsa-miR-342-5p, hsa-miR-5008-3p, hsa-miR-4454, hsa-miR-3913-5p, hsa-miR-4716-3p, hsa-miR-4427, hsa-miR-1976, hsa-miR-2682-5p, hsa-miR-4423-3p, hsa-miR-6499-3p, hsa-miR-663b, hsa-miR-758-3p,
hsa-miR-376c-3p, hsa-miR-3154, hsa-miR-1255a, hsa-miR-183-5p, hsa-miR-188-5p, hsa-miR-5010-5p, hsa-miR-449c-5p, hsa-miR-4699-5p, hsa-miR-24-3p, hsa-let-7a-2-3p, hsa-miR-1302, hsa-miR-6844, hsa-miR-5088-5p, hsa-miR-4260, hsa-miR-6511a-5p, hsa-miR-7157-3p, hsa-miR-30b-5p, hsa-miR-5187-3p, hsa-miR-1225-3p, hsa-miR-6515-5p, hsa-miR-6787-3p, hsa-miR-324-3p, hsa-miR-4665-3p, hsa-miR-6809-3p, hsa-miR-3664-5p,
hsa-miR-6825-5p, hsa-miR-1202, hsa-miR-9500, hsa-miR-6773-3p, hsa-let-7g-3p, hsa-miR-4709-3p, hsa-miR-3179, hsa-miR-1286, hsa-miR-1910-3p, hsa-miR-4642, hsa-miR-4481, hsa-miR-6744-5p, hsa-miR-3175, hsa-miR-3689b-3p, hsa-miR-6736-3p, hsa-miR-377-5p, hsa-miR-4316, hsa-miR-7-5p, hsa-miR-511-5p, hsa-miR-6858-3p, hsa-miR-3652, hsa-miR-4289, hsa-miR-3150b-3p, hsa-miR-2277-3p, hsa-miR-34b-5p,
hsa-miR-6833-3p, hsa-miR-6808-5p, hsa-miR-6133, hsa-miR-3065-3p, hsa-miR-143-5p, hsa-miR-6893-5p, hsa-miR-1277-5p, hsa-miR-4676-5p, hsa-miR-500b-3p, hsa-miR-6803-5p, hsa-miR-1285-5p, hsa-miR-1234-3p, hsa-miR-6797-5p, hsa-miR-6132, hsa-miR-216a-3p, hsa-miR-6757-5p

microRNA set: histone H4-K12 acetylation (GO:0043983)
